# positive regulation of Wnt-mediated midbrain dopaminergic neuron differentiation (GO:1905426)

Organism: Mus musculus
Source: miEAA, GO Annotations indirect mature

microRNAs (7):
- mmu-miR-329-3p
- mmu-miR-362-3p
- mmu-miR-425-5p
- mmu-miR-466f-3p
- mmu-miR-466i-3p
- mmu-miR-471-3p
- mmu-miR-488-3p
